TMEM237
Homo sapiens, miEAA, NPInter mature

microRNAs (10):
- hsa-miR-129-5p
- hsa-miR-138-2-3p
- hsa-miR-149-3p
- hsa-miR-3064-3p
- hsa-miR-330-3p
- hsa-miR-362-5p
- hsa-miR-375-3p
- hsa-miR-433-3p
- hsa-miR-500b-5p
- hsa-miR-6504-3p
